# negative regulation of transcription by transcription factor localization (GO:0010621)

Organism: Homo sapiens
Source: miEAA, GO Annotations indirect mature

microRNAs (153):
hsa-miR-8056 hsa-miR-376c-5p hsa-miR-491-5p hsa-miR-128-3p hsa-miR-4728-5p hsa-miR-30a-3p hsa-miR-5700 hsa-miR-3150a-3p hsa-miR-4677-3p hsa-miR-520h hsa-miR-764 hsa-miR-877-3p hsa-miR-6127 hsa-miR-3688-3p hsa-miR-6785-5p hsa-miR-8085 hsa-miR-6795-5p hsa-miR-7977 hsa-miR-1249-5p hsa-miR-6514-5p hsa-miR-6883-5p hsa-miR-504-3p hsa-miR-431-3p hsa-miR-122-5p hsa-miR-124-3p
hsa-miR-3153 hsa-miR-130b-3p hsa-miR-6079 hsa-miR-4474-5p hsa-miR-3074-3p hsa-miR-383-3p hsa-miR-181a-5p hsa-miR-6731-5p hsa-miR-4472 hsa-miR-513a-3p hsa-miR-6797-3p hsa-miR-8068 hsa-miR-3934-5p hsa-miR-376b-5p hsa-miR-4458 hsa-miR-92a-2-5p hsa-miR-6804-5p hsa-miR-4679 hsa-miR-4500 hsa-miR-4739 hsa-miR-4745-5p hsa-miR-4284 hsa-miR-4736 hsa-let-7i-5p hsa-miR-6878-5p
hsa-miR-1296-3p hsa-miR-5093 hsa-miR-3121-5p hsa-miR-194-3p hsa-miR-6887-5p hsa-miR-3179 hsa-miR-6512-5p hsa-miR-106a-3p hsa-miR-98-5p hsa-miR-513c-3p hsa-miR-6757-3p hsa-miR-7150 hsa-miR-6739-5p hsa-miR-552-3p hsa-miR-3154 hsa-miR-4424 hsa-miR-4752 hsa-miR-208b-5p hsa-miR-6857-5p hsa-miR-215-5p hsa-miR-6873-5p hsa-miR-4510 hsa-let-7f-5p hsa-miR-26b-5p hsa-miR-148b-3p
hsa-miR-205-3p hsa-miR-624-5p hsa-miR-4534 hsa-let-7e-5p hsa-miR-5698 hsa-miR-7111-5p hsa-miR-6797-5p hsa-miR-4452 hsa-miR-4665-5p hsa-miR-30d-3p hsa-miR-6833-5p hsa-miR-203a-3p hsa-miR-4447 hsa-miR-1321 hsa-miR-6076 hsa-miR-939-5p hsa-miR-149-3p hsa-miR-19b-3p hsa-let-7d-5p hsa-miR-3606-3p hsa-miR-7845-5p hsa-let-7b-5p hsa-miR-208a-5p hsa-miR-4525 hsa-miR-5585-3p
hsa-miR-4756-5p hsa-miR-4723-5p hsa-miR-6756-5p hsa-miR-625-5p hsa-miR-4276 hsa-miR-202-3p hsa-miR-8076 hsa-miR-8082 hsa-miR-5010-5p hsa-miR-6825-5p hsa-miR-6763-5p hsa-miR-4481 hsa-miR-381-3p hsa-miR-1207-5p hsa-let-7c-5p hsa-miR-6733-5p hsa-miR-4450 hsa-miR-4763-3p hsa-miR-603 hsa-miR-30e-3p hsa-miR-1275 hsa-miR-125a-3p hsa-miR-4434 hsa-miR-100-5p hsa-miR-6770-5p
hsa-let-7g-5p hsa-miR-211-3p hsa-miR-6129 hsa-miR-4516 hsa-miR-6870-5p hsa-miR-4716-3p hsa-miR-6130 hsa-miR-5681a hsa-miR-6782-5p hsa-miR-1264 hsa-miR-6868-5p hsa-miR-3691-5p hsa-miR-654-3p hsa-miR-5693 hsa-miR-6133 hsa-miR-5701 hsa-miR-192-5p hsa-miR-6794-5p hsa-miR-4326 hsa-miR-24-3p hsa-miR-3175 hsa-miR-6766-5p hsa-miR-9-5p hsa-miR-4635 hsa-miR-5703
hsa-miR-183-3p hsa-let-7a-5p hsa-miR-1343-5p
